GLI4 (GLI family zinc finger 4)
Homo sapiens, ChEA3, ARCHS4 co-expression library

Content: the 300 genes whose expression follows the factor's most closely across public RNA-seq samples

Co-expressed genes (300):
TMEM259, CPSF1, OGFR, LENG8, HDAC10, ZNF865, RABL6, SCRIB, ANAPC2, RECQL4, ZBTB7B, FZR1, SNRNP70, DUS1L, GRK2, CIC, PCNX3, PPP1R12C, INTS1, DCAF15, SBNO2, ARHGDIA, INPPL1, EML3, CLASRP,
PPP6R1, LMF2, FBRS, MAP3K11, MED25, MTA1, EME2, GNB2, BTBD2, PARP10, CSNK1D, PRR12, KIFC2, LRFN4, ARHGEF1, ABHD17A, CLCN7, SLC2A4RG, DNM2, ZMIZ2, CAPN15, MIB2, SF3A2, PKN1, ERF,
ARFGAP1, MOGS, FBRSL1, INO80E, CIMAP1B, SYMPK, ZDHHC8, RHOT2, CSNK1G2, TELO2, ZNF276, SH3GLB2, PPP1R9B, TNRC18, TYK2, SLC38A10, FASTK, MAPK8IP3, ABCA7, GRINA, GIGYF1, KMT2B, ARRDC1, NBEAL2, TNK2,
HSF1, ULK1, TIGD5, PRKCSH, CSK, HAGHL, DMPK, MBOAT7, STK11, GRK6, NDOR1, ZNF598, UBALD1, REXO1, OPLAH, ARHGAP4, PPP1R16A, PIEZO1, RHPN1, ATP13A1, TAOK2, MAN2C1, TAF1C, SIPA1, FAM193B,
DGKZ, TLE5, SCAF1, EHBP1L1, TCIRG1, SH3BP1, MLLT6, KAZALD1, MSLNL, WASH6P, LRCH4, IRF2BP1, PITPNM1, AKT1, SBF1, IDUA, UPF1, TEPSIN, U2AF2, TRABD, PRRC2A, NOP53, PACS1, PTPN23, MINK1,
ZYX, RAVER1, GNAI2, EFHD2, DHX34, XAB2, E4F1, SHKBP1, GAK, PTOV1, ARHGAP45, SSBP4, PNPLA6, ENGASE, HDAC7, SAP25, TBKBP1, SUN2, NEURL4, MROH1, DPP7, SART1, AKT1S1, MARK2, PFKL,
MAFK, RPS6KA4, BAG6, STAT6, NELFB, WASH2P, CACTIN, ZNF646, INF2, BCL9L, SH3BP5L, POLRMT, PILRB, STRN4, DNASE1L2, PNPLA2, ACADVL, ATN1, IMPDH1, ARAP1, CHERP, DENND4B, SREBF1, PBX2, ACAP3,
CLUH, MED15, KLF16, CYBA, ZFTRAF1, TUBGCP6, MAP2K2, PXN, ATXN7L3, NADK, TMC6, MROH6, NUCB1, RARA, WFIKKN1, RNF44, GMIP, MBD6, WAS, PKD1P1, ZNF787, SLC12A9, DVL1, TSC22D4, LRP10,
FMNL1, ZSWIM8, SHARPIN, REPIN1, FAAP100, TGFB1, ATXN2L, SF1, RAB35, CAMTA2, RNF40, PGAP6, RGL2, ARHGEF18, RAB1B, SLC4A2, BOP1, CENPB, VASP, MCRIP2, SEPTIN9, RAB11FIP3, RAB11B, UNC93B1, YPEL3,
ABTB1, SDF4, TSC2, WDTC1, KAT2A, ZNF512B, POLG, CORO1B, SCYL1, MXD4, KMT2D, RBCK1, TRAF7, RXRA, HGS, SH2B1, NPEPL1, SRRM2, MAZ, SMG5, WDR81, RAB43, PRKACA, LZTR1, CTDSP1,
DBNL, UNC13D, HNRNPUL1, MZF1, FBXW5, LIMD2, ZDHHC18, LTBP3, GGA3, CNOT3, GAA, CRTC2, R3HDM4, ACIN1, NCOR2, LZTS2, PLXNB2, SGSM2, TONSL, SSH3, TFE3, GPSM3, ZC3H3, GSK3A, FBXL19,
ADAM15, ATP6V0C, ARHGEF2, ARRB2, CTDNEP1, MED16, GPAA1, ARHGAP27, VPS9D1, CHPF2, DGKQ, MYO15B, SLC75A1, SLC33A2, SKIC2, RGS14, PGGHG, JMJD8, UBTF, CIZ1, AP5Z1, AKAP8L, RAB26, USP19, FLOT2
